Organism: Rattus norvegicus
Source: Gene Ontology annotations
Aspect: biological process
Evidence codes: ISO sequence orthology

Genes annotated directly (1):
- Lamb2 (laminin subunit beta 2): acts upstream of or within, ISO

GO term: axon extension involved in regeneration
Long distance growth of a single axon process involved in regeneration of the neuron.
Identifier: GO:0048677
Parent terms: is a axon extension; is a sprouting of injured axon
